Organism: Mus musculus
Source: miEAA, miRTarBase mature

microRNAs (1):
mmu-miR-151-5p

microRNA set: Il4ra
